Set: regulation of fibroblast growth factor receptor signaling pathway (GO:0040036)
Species: Danio rerio
Database: FishEnrichr library GO Biological Process GeneRIF Predicted zscore
Set type: genes predicted for the term from their co-expression with genes already linked to it

Genes (98):
- smarcc1a (SWI/SNF related BAF chromatin remodeling complex subunit C1a)
- rad21a (RAD21 cohesin complex component a)
- prpf8 (pre-mRNA processing factor 8)
- nolc1 (nucleolar and coiled-body phosphoprotein 1)
- frem1b (Fras1 related extracellular matrix 1b)
- ajuba (ajuba LIM protein)
- ssrp1a (structure specific recognition protein 1a)
- lamb1a (laminin subunit beta 1a)
- smo (smoothened, frizzled class receptor)
- qkia (QKI, KH domain containing, RNA binding a)
- cemip2 (cell migration inducing hyaluronidase 2)
- vangl2 (VANGL planar cell polarity protein 2)
- sec31a (SEC31 homolog A, COPII coat complex component)
- dpy30 (dpy-30 histone methyltransferase complex regulatory subunit)
- pard6gb (par-6 family cell polarity regulator gamma b)
- crabp2b (cellular retinoic acid binding protein 2, b)
- apela (apelin receptor early endogenous ligand)
- cyp26a1 (cytochrome P450 family 26 subfamily A member 1)
- jam3b (junctional adhesion molecule 3b)
- wee1 (WEE1 G2 checkpoint kinase)
- dld (deltaD)
- fgf3 (fibroblast growth factor 3)
- lama1 (laminin subunit alpha 1)
- amotl2a (angiomotin like 2a)
- ephb4b (eph receptor B4b)
- cdkn1ca (cyclin dependent kinase inhibitor 1Ca)
- sae1 (SUMO1 activating enzyme subunit 1)
- utp25 (UTP25 small subunit processor component)
- plod1a (procollagen-lysine, 2-oxoglutarate 5-dioxygenase 1a)
- cad (carbamoyl-phosphate synthetase 2, aspartate transcarbamylase, and dihydroorotase)
- gpc4 (glypican 4)
- ror2 (receptor tyrosine kinase-like orphan receptor 2)
- nusap1 (nucleolar and spindle associated protein 1)
- ism1 (isthmin 1)
- hes6 (hes family bHLH transcription factor 6)
- rarab (retinoic acid receptor, alpha b)
- cdh2 (cadherin 2, type 1, N-cadherin (neuronal))
- akt2 (AKT serine/threonine kinase 2)
- smarca4a (SWI/SNF related BAF chromatin remodeling complex subunit ATPase 4a)
- etv4 (ETS variant transcription factor 4)
- cers2b (ceramide synthase 2b)
- greb1 (growth regulating estrogen receptor binding 1)
- alcamb (activated leukocyte cell adhesion molecule b)
- ryk (receptor like tyrosine kinase)
- hes3 (hes family bHLH transcription factor 3)
- efnb2b (ephrin B2b)
- igf2bp1 (insulin like growth factor 2 mRNA binding protein 1)
- ruvbl2 (RuvB-like AAA ATPase 2)
- ewsr1a (EWS RNA binding protein 1a)
- snai1a (snail family zinc finger 1a)
- fbl (fibrillarin rRNA 2'-O-methyltransferase)
- msgn1 (mesogenin 1)
- rax (retina and anterior neural fold homeobox)
- esco2 (establishment of sister chromatid cohesion N-acetyltransferase 2)
- her8a (hairy-related 8a)
- ccnd1 (cyclin D1)
- wls (Wnt ligand secretion mediator)
- nog1 (noggin 1)
- notch3 (notch receptor 3)
- carm1 (coactivator associated arginine methyltransferase 1)
- pcdh18b (protocadherin 18b)
- fgfr1a (fibroblast growth factor receptor 1a)
- ybx1 (Y box binding protein 1)
- nucleolin (nucleolin multifunctional protein)
- selenoh (selenoprotein H)
- gata5 (GATA binding protein 5)
- fzd7a (frizzled class receptor 7a)
- cdx4 (caudal type homeobox 4)
- id1 (inhibitor of DNA binding 1, HLH protein)
- slc16a1b (solute carrier family 16 member 1b)
- krt8 (keratin 8)
- akap12b (A-kinase anchoring protein 12b)
- her1 (hairy-related 1)
- myf5 (myogenic factor 5)
- boc (BOC cell adhesion associated, oncogene regulated)
- pes1 (pescadillo ribosomal biogenesis factor 1)
- foxi1 (forkhead box i1)
- sfrp1a (secreted frizzled-related protein 1a)
- dvl2 (dishevelled segment polarity protein 2)
- hcfc1a (host cell factor C1a)
- dhfr (dihydrofolate reductase)
- ncaph (non-SMC condensin I complex, subunit H)
- bmp2b (bone morphogenetic protein 2b)
- hdac1 (histone deacetylase 1)
- elavl1a (ELAV like RNA binding protein 1a)
- metap2b (methionyl aminopeptidase 2b)
- six3b (SIX homeobox 3b)
- arf1 (ARF GTPase 1)
- gar1 (GAR1 ribonucleoprotein)
- ackr3b (atypical chemokine receptor 3b)
- lft1 (lefty1)
- sulf1 (sulfatase 1)
- gspt1l (G1 to S phase transition 1, like)
- selenon (selenoprotein N)
- pcna (proliferating cell nuclear antigen)
- wnt5b (wingless-type MMTV integration site family, member 5b)
- gata6 (GATA binding protein 6)
- yap1 (Yes1 associated transcriptional regulator)
